Organism: Homo sapiens
Source: miEAA, NPInter precursor

microRNAs (1):
hsa-mir-150

microRNA set: KB-1460A1.5
